# Cholestasis progressive familial intrahepatic 1

Organism: Homo sapiens
Source: Enrichr library Rare Diseases GeneRIF Gene Lists
Set type: genes associated with a disease
Resource: https://www.ncbi.nlm.nih.gov/gene/about-generif

Genes (15):
ABCB1 ABCB11 ABCB4 ATP8B1 CDC50A CFTR ENPP2 HNF4A LAMP2 MYO5B NR1H4 NR5A2 PRKCZ SLC10A2 TJP2
